Organism: Homo sapiens
Source: TargetScan Human 7.2
Method: predicted from conserved seed matches in 3' UTRs; 8mer sites are usually the strongest, then 7mer-m8 and 7mer-A1

Predicted targets whose best site is 7mer-a1 (40):
- ABR (ABR activator of RhoGEF and GTPase)
- MYLK (myosin light chain kinase)
- PSMA4 (proteasome 20S subunit alpha 4)
- RLIM (ring finger protein, LIM domain interacting)
- MED1 (mediator complex subunit 1)
- SLIT3 (slit guidance ligand 3)
- PLXNB1 (plexin B1)
- PPP2CA (protein phosphatase 2 catalytic subunit alpha)
- ARFGEF1 (ARF guanine nucleotide exchange factor 1)
- DCX (doublecortin)
- PANK3 (pantothenate kinase 3)
- IMPA1 (inositol monophosphatase 1)
- KCNRG (potassium channel regulator)
- RNF11 (ring finger protein 11)
- ACTR3 (actin related protein 3)
- NUP35 (nucleoporin 35)
- CCDC140 (CCDC140 long non-coding RNA)
- KIF1C (kinesin family member 1C)
- DCUN1D1 (defective in cullin neddylation 1 domain containing 1)
- AEBP2 (AE binding protein 2)
- THSD4 (thrombospondin type 1 domain containing 4)
- PEG10 (paternally expressed 10)
- DKC1 (dyskerin pseudouridine synthase 1)
- ATXN1L (ataxin 1 like)
- ZNF146 (zinc finger protein 146)
- SERTAD4 (SERTA domain containing 4)
- CHD1 (chromodomain helicase DNA binding protein 1)
- NKX6-1 (NK6 homeobox 1)
- ZBTB20 (zinc finger and BTB domain containing 20)
- UBE2E3 (ubiquitin conjugating enzyme E2 E3)
- ABI2 (abl interactor 2)
- CHMP5 (charged multivesicular body protein 5)
- SPRY3 (sprouty RTK signaling antagonist 3)
- KCNN3 (potassium calcium-activated channel subfamily N member 3)
- TFAM (transcription factor A, mitochondrial)
- MEX3A (mex-3 RNA binding family member A)
- C3orf80 (chromosome 3 open reading frame 80)
- ALX1 (ALX homeobox 1)
- HSDL2 (hydroxysteroid dehydrogenase like 2)
- LPIN1 (lipin 1)

Predicted targets whose best site is 7mer-m8 (92):
SEMA4F COX5A TRPS1 TRIM3 YTHDF3 MLEC LUC7L3 SPARC CALCOCO1 DNAJC11 LIN52 PIAS2 MICOS10 LOXL3 LRP6 EIF3A RIMS4 TMEM115 CDK5R1 SAMD8 DVL3 CEP20 ERBB4 CCDC71L TMEM132E
ATP7A CREB1 IRAG1 NMT1 ARHGEF12 LARP4B PRIM2 EIF2S2 SP9 USP15 VAMP4 GSR PURB QTMAN ADHFE1 ZNF688 BLTP3B OLIG3 PROX1 PAK3 AP5M1 EPDR1 CPLX3 NAV1 P3H1
IKZF3 LDLRAD1 AKT3 DNAJB1 MYPN DOK1 M1AP VTA1 LHX4 HUNK NYNRIN CHRM3 SMG1 ADCYAP1R1 GAN PRELP CHIC2 PLP1 FAM47E-STBD1 CUL3 SLC16A7 STRN3 KDM5C AJUBA DENND6A
RC3H1 TWNK CDIP1 EPM2AIP1 TNPO3 MTHFD1L LINC01619 NPEPPS NCKAP1 PTPRD QSOX1 HNRNPC ZBTB10 CCSER1 FAM20B TMEM184B SERAC1

Predicted targets whose best site is 8mer (54):
ALDH6A1, ARL4A, ATMIN, CCDC91, CDKL2, CENPK, CHSY1, CORO2B, CPEB4, CYLD, CYP1B1, DAW1, DLL1, DPP8, DST, ENSG00000273217, FAM216A, FBXO3, FBXO45, GPR180, GSDMB, HDX, HNRNPA3, HSPA5, IL17RD,
KCNS2, KIF2A, KRT222, LYRM2, NOL4, NPR3, NRXN3, NXF1, OGFRL1, PAQR8, PIK3CB, PLAGL2, PPP1R12A, PRKCA, RAPGEF6, RMI1, SEMA3A, SLC17A7, SLC38A11, SND1, SNX18, SOCS2, SUCNR1, SYS1, TLCD5,
TMEM26, ZNF207, ZNF644, ZNF831

microRNA family: miR-362-5p/500b-5p
